# SNAPC2 (small nuclear RNA activating complex polypeptide 2)

Organism: Homo sapiens
Source: ChEA3 tissue library, adipose
Content: genes co-expressed with the factor in samples of this tissue

Co-expressed genes (300):
SLC10A3, INTS5, VPS37C, BYSL, FTSJ1, MAP1S, THAP4, LSM7, MAPK7, ZNF689, TMEM216, BCS1L, ZNF653, TSSK6, HES4, ZNF324, AKIP1, MIGA2, C2orf42, IP6K1, MUTYH, RP11-468E2.2, LMAN2, LTBR, FAM220A,
BCKDK, ARSK, PGAP6, FKBP9P1, KMT5A, NDC80, TRADD, GRWD1, RP11-889L3.1, CATSPERH, SEC13, DNAJB12, GRK4, OTOGL, ZNF646, MOV10L1, RSU1P1, OGFOD3, SH3GL1, TCAP, ZNF77, SP6, SLC9B2, RP11-134E15.2, RP11-411B6.6,
ARPC5L, XYLT2, ACTR5, PITPNM1, RNF187, MRPL21, RP11-490H24.5, ABHD17AP4, AC012512.1, SNHG33, NR1H2, TOX4P1, CTC-329H14.1, RP11-608O8.2, RP5-837J1.1, SENP3, RP11-288G3.3, GLRX3P2, ENPP7P9, RBBP4P1, SHLD2P2, UTP14A, AC004980.7, ZDHHC16, UBE2HP1,
KRT8P15, GAS2L1, CALM2P2, MRPL3, CAPN1, ESYT3, GIPC1, NXF3, RAC1P2, NME3, TMC1, AP5Z1, DNAJB5P1, UBE2Q2P16, DUSP28, ANKRD42, CTSV, MEPCE, EPHA1, CPOX, ACTR8, RP11-212P7.1, MPG, TBC1D20, WFDC11,
FAM229B, CGAS, ZNF202, DPP9, CHPF2, SIRT6, SPATA31C1, CDR2, USP20, HOMER3, TMEM250, CENPB, SCAF1, RAG1, HPS1, BSN, ZNF408, PEX14, STK11, PDZK1IP1, DOHH, ZNF668, LSM5, TXNDC12, FAM86B3P,
TMEM130, ARSB, RPS2, ZNF628, YIPF2, MAP2K2, DRAP1, MIF, NTMT1, AHSA1, SPATC1L, ZMYND19, DCTD, MROH8, SELENOM, REXO1, YIF1B, TMEM115, PRDX4, MYDGF, RNH1, AGAP3, AP2S1, YIF1A, CPLANE2,
ADAT3, ABHD11, MYPOP, NACC1, CTU1, FSCN1, RPL18A, TTC4, IRAK1, KCTD17, CYB561, FBXW9, JOSD2, FOXK2, RWDD2A, SLC35A2, P4HB, SLC35D4, CBX8, SMIM10L1, RPUSD1, GPN2, CANT1, DNAJB6, SCARF2,
PDLIM4, VKORC1, ELK1, ZNF579, KCTD6, VASN, ARFGAP1, SLC35B2, POP7, COLGALT1, SYDE1, DDI2, CLEC11A, RPL27A, SPINDOC, COMMD1, TRMT61A, ZNF598, SDF4, RP11-69H7.2, CCDC137, DAPK3, CTD-3092A11.1, TAX1BP3, NAB2,
IMP3, AJM1, FNTB, KLHL17, DPP7, SCYL1, EVA1B, TMEM240, RP11-196G11.1, SPSB2, TBL3, MXD4, TRAF7, PLOD3, METRN, SSR4, EMD, CHMP1A, VARS1, PPP1R14B, NICOL1, HSPBP1, KLF16, TEKTIP1, GPSM1,
RAB34, DNLZ, CDR2L, BLOC1S4, DVL1, MRM1, COPE, PFKL, NLRP12, FAAP100, GALK1, FAM53A, SUPT16HP1, RABEP2, ABHD16B, NHP2, SLC75A1, RPN2, ATAD3A, ZNF551, TLCD3A, B3GAT3, ENTR1, UNK, TWIST2,
DIMT1, RCN3, CTB-50L17.10, DDA1, ERCC2, TCF3, REXO4, CORO1B, COMT, ARPC1B, SLC39A13, CHLSN, IFI27L2, KTI12, XPO5, CERCAM, CHST14, PPM1G, TMUB1, SLX9, MXRA8, B3GALT6, NAT14, PUF60, EFEMP2,
GNB1L, CCDC74A, RABAC1, SLC52A2, RELL2, IRF2BP1, ZNF787, BAX, BOP1, CAVIN3, FARSA, EARS2, PACSIN2, SERPINH1, MBD3, ARHGDIA, PPP4C, SPRN, MANF, TRIM28, B3GNT9, MRPS2, CBX4, C11orf24, CKAP4
